mst1rb
Danio rerio, FishEnrichr library GO Biological Process 2018

Set type: genes annotated to a Gene Ontology biological process

Genes (46):
- adgra2 (adhesion G protein-coupled receptor A2)
- axin1 (axin 1)
- csrp1a (cysteine and glycine rich protein 1a)
- dact1 (dishevelled binding antagonist of beta catenin 1)
- dact2 (dishevelled binding antagonist of beta catenin 2)
- dixdc1a (DIX domain containing 1a)
- dixdc1b (DIX domain containing 1b)
- dvl1b (dishevelled segment polarity protein 1b)
- dvl3a (dishevelled segment polarity protein 3a)
- fzd10 (frizzled class receptor 10)
- fzd7a (frizzled class receptor 7a)
- fzd7b (frizzled class receptor 7b)
- fzd8a (frizzled class receptor 8a)
- fzd8b (frizzled class receptor 8b)
- fzd9a (frizzled class receptor 9a)
- fzd9b (frizzled class receptor 9b)
- jun (Jun proto-oncogene, AP-1 transcription factor subunit)
- klhl12 (kelch like family member 12)
- lef1 (lymphoid enhancer binding factor 1)
- LOC103908663
- LOC568110
- lrp5 (low density lipoprotein receptor-related protein 5)
- lrp6 (low density lipoprotein receptor-related protein 6)
- met (MET proto-oncogene, receptor tyrosine kinase)
- mllt10 (MLLT10 histone lysine methyltransferase DOT1L cofactor)
- mst1ra (macrophage stimulating 1 receptor a)
- ndp (norrin cystine knot growth factor NDP)
- nkd1 (NKD inhibitor of WNT signaling pathway 1)
- pak1 (p21 protein (Cdc42/Rac)-activated kinase 1)
- prickle1a (prickle homolog 1a)
- psen1 (presenilin 1)
- reck (reversion-inducing-cysteine-rich protein with kazal motifs)
- rhoab (ras homolog gene family, member Ab)
- si:ch73-40a2
- tyro3 (TYRO3 protein tyrosine kinase)
- vangl2 (VANGL planar cell polarity protein 2)
- wnt10a (wingless-type MMTV integration site family, member 10a)
- wnt10b (wingless-type MMTV integration site family, member 10b)
- wnt11 (wingless-type MMTV integration site family, member 11)
- wnt4 (wingless-type MMTV integration site family, member 4)
- wnt4b (wingless-type MMTV integration site family, member 4b)
- wnt5a (wingless-type MMTV integration site family, member 5a)
- wnt5b (wingless-type MMTV integration site family, member 5b)
- wnt6a (wingless-type MMTV integration site family, member 6a)
- wnt6b (wingless-type MMTV integration site family, member 6b)
- zic5 (Zic family zinc finger 5)
